# HLF (HLF transcription factor, PAR bZIP family member)

Organism: Homo sapiens
Source: ChEA3, GTEx co-expression library
Content: the 300 genes whose expression follows the factor's most closely across GTEx samples

Co-expressed genes (300):
CACNB2, SLITRK3, CHRM3, LSM11, COL4A6, FAXC, KCNB1, NKX6-1, DGKG, FOXF2, EPHA7, RARB, ANKS1A, PLCB1, COL4A5, SYNM, CBX7, OCRL, KIAA0753, CACNA1H, PYGB, KLHL23, TEF, BBS1, SEMA3A,
ARMC9, ZHX3, PRUNE2, WLS, RGMB, KCNB2, PCDHAC2, ADCY5, TAF9B, KCNF1, FAM168B, PELI3, NRP2, TSPYL3, CBX6, BCL2L2, PGM5, BTC, ARHGEF25, HPSE2, ZC3H12B, ARHGEF26, PER3, RPS6KA5, EML1,
KCNMA1, CACNB3, NPTN, SLC45A1, EPHX4, CKB, ATL2, NTN1, BCHE, ZBTB4, PRDM8, PNCK, KCND3, CAMK2G, ATL1, SMC2-DT, ADRB3, KCNMB1, SEMA3E, INPP5A, MYH11, DPYSL3, GNAZ, SPRYD3, LINC00163,
FAM149A, SCUBE1, MOAP1, PPP1R12A, TRAPPC6B, DENND2A, PTMS, C3orf70, PITPNM3, CHIC1, ATP6V1H, PCDHAC1, KCNQ4, SMTN, NBEA, MYLK, ZMYND11, GUCY1B1, AFF3, BRWD1, PRICKLE2, GALNT17, SOBP, SSBP2, ZFYVE21,
MXI1, ZSCAN18, KLHL42, PLEKHA5, SHANK2, PJA2, ZC4H2, TMEM240, DOCK3, COX20, PTBP2, PALLD, TMEM35A, FOXP2, FNBP1, BRINP3, ADAMTS9-AS1, CLIP3, NECAB1, SLC25A27, REEP1, FOXP1, NUDCD3, ANTXR2, CHMP3,
PPP1R21, DTX3, ZER1, CIART, TTC28-AS1, MOCS2, RPIA, TMEM8B, LMO3, PRNP, GRIP1, SLC25A23, NCAM1-AS1, TRMT61A, GRIN2A, PAQR3, MTA3, SKIDA1, MLF2, BCL9, JMY, NCKAP1, NT5DC3, LRFN5, FAM131A,
AGAP1, ZNF154, LINC01695, ADD1, NFASC, BMERB1, ENOX1, DIPK1A, TPRG1L, FAM20B, ITPR1, LMO4, VPS45, PART1, HTR1E, FBXO30, PPP1CB, SELENOS, KIT, TRPC1, NCS1, TNPO2, GPRASP3, ZDHHC15, TTC23,
CCNK, HOXA4, ERP44, POU6F1, DIXDC1, NEXMIF, CTIF, NFIA, NEGR1, TXNDC12, PNMA1, BEND5, MFSD6, RBPMS, ZNF835, ZNF503, ST8SIA1, C11orf87, DHX35, ADPGK, ILF2, SCAI, NCALD, FXYD6, RBSN,
SNAP23, TAB1, THYN1, DPP10, RGS4, ZIM2-AS1, MEIS2, CHN1, RBFOX2, TCEAL4, EXTL2, PCDH7, NRXN1, SORBS1, GNPDA2, ZFP1, CALM1, ARHGAP10, ABI2, PCDHB14, RSPO3, S1PR3, FRMPD4, PI4KA, LRP3,
AMIGO1, RAB6B, RPRD1A, SEC11A, RNF150, RAB9B, DPP6, HDAC9, LINC00923, CALD1, KANK2, NCSTN, PPP1R9A, C1orf216, KIAA0408, TTC7B, AGBL4, SPIN1, RPN1, GPRASP2, SLITRK5, ZNF358, IGSF9B, PTPN2, FLRT1,
ATP6V1E1, CSRNP3, CNTN1, RAB4A, PDZRN3, CTSC, CASC15, SLC2A12, MANBAL, MICU3, SPOP, KCNIP4, MAP6, KCNV1, DLGAP1, TMEM108, CNTNAP3B, MPPED1, GPR21, NRSN2, NRXN3, FZD7, USP12, RIMS3, GNB5,
TRIM38, COL26A1, ATRNL1, COL24A1, RIMKLA, CAMK1G, TSPOAP1, IDS, STK17A, CYSLTR1, UGGT1, TMEM25, TCEAL2, LRRTM1, VPS26B, GABBR1, TCEAL3, DCAF13, SLC4A10, ZNF517, OLFM3, KIAA1549L, SYT1, SHISAL1, FZD3
